Relations of Homo sapiens CCNB1IP1 in curated interaction databases, through Pathway Commons

CCNB1IP1 interacts with APP (BioGRID) [PMID 21832049]; ATXN1 (IntAct) [PMID 32814053]; BAG6 (BioGRID) [PMID 24981174]; CALML3 (BioGRID) [PMID 33961781]; CCNB1 (IntAct/BioGRID/HPRD) [PMID 12612082]; CDK1 (IntAct/BioGRID) [PMID 12612082]; CUL5 (IntAct/BioGRID) [PMID 32296183]; EPM2AIP1 (IntAct/BioGRID) [PMID 21516116, 25416956, 31515488]; H1-3 (IntAct/BioGRID) [PMID 26186194, 28514442, 33961781]; HTT (IntAct) [PMID 32814053]; KEAP1 (IntAct/BioGRID) [PMID 25416956, 31515488]; KRT15 (IntAct/BioGRID) [PMID 25416956, 31515488]; NF2 (BioGRID) [PMID 16532029]; NTAQ1 (IntAct/BioGRID) [PMID 32296183]; PCM1 (BioGRID) [PMID 33961781]; PRKAA2 (IntAct/BioGRID) [PMID 25416956, 31515488]; RET (BioGRID) [PMID 33961781]; RPS27A (IntAct) [PMID 12612082]; SYT17 (IntAct/BioGRID) [PMID 32296183]; UBA52 (IntAct) [PMID 12612082]; UBB (IntAct) [PMID 12612082]; UBC (IntAct) [PMID 12612082]; UBE2L3 (IntAct/BioGRID/HPRD) [PMID 12612082].